microRNA set: GO0043280 positive regulation of cysteine type endopeptidase activity involved in apoptotic process
Species: Rattus norvegicus
Database: miEAA, miRWalk GO mature

microRNAs (5):
- rno-let-7a-5p
- rno-miR-133a-3p
- rno-miR-133b-3p
- rno-miR-18a-5p
- rno-miR-30c-5p
